GO term: eye development
Species: Xenopus laevis
Database: Gene Ontology annotations
Description: The process whose specific outcome is the progression of the eye over time, from its formation to the mature structure. The eye is the organ of sight.
Identifier: GO:0001654
Parent terms: is a sensory organ development; part of visual system development
Child terms with annotated genes: camera-type eye development (31); eye morphogenesis (19)
Aspect: biological process
Evidence codes: IEA electronic annotation; IGI genetic interaction; IMP mutant phenotype; ISA sequence alignment; ISS sequence or structural similarity

Genes annotated directly (16):
- abi1.S (abl interactor 1 S homeolog): acts upstream of or within, IMP PMID:23558677
- fbxo45.L (F-box protein 45 L homeolog): acts upstream of or within, IMP PMID:32053595
- fgf9.S (fibroblast growth factor 9 S homeolog): acts upstream of or within, ISA PMID:16219985
- mab21l2.L (mab-21-like 2 L homeolog): acts upstream of or within, ISS; IEA
- mab21l2.S (mab-21-like 2 S homeolog): acts upstream of or within, ISS; IEA
- mak.L (male germ cell associated kinase L homeolog): acts upstream of or within, IMP PMID:16790480
- ncbp2.L (nuclear cap binding protein subunit 2 L homeolog): acts upstream of or within, IMP PMID:32053595
- nemp1.L (nuclear envelope integral membrane protein 1 L homeolog): acts upstream of or within, IMP PMID:19167377; IMP PMID:25946333
- nemp1.S (nuclear envelope integral membrane protein 1 S homeolog): acts upstream of or within, IMP PMID:19167377; IMP PMID:25946333
- pak2.L (p21 protein (Cdc42/Rac)-activated kinase 2 L homeolog): acts upstream of or within, IMP PMID:32053595
- pwwp2a.S (PWWP domain containing 2A S homeolog): acts upstream of or within, IMP PMID:28645917; IEA
- ran.L (RAN, member RAS oncogene family L homeolog): acts upstream of or within, IMP PMID:25946333
- six6.L (SIX homeobox 6 L homeolog): acts upstream of or within, IMP PMID:28501477
- sox6.S (SRY-box 6 S homeolog): acts upstream of or within, IMP PMID:28501477
- tet3.L (tet methylcytosine dioxygenase 3 L homeolog): acts upstream of or within, IGI with tet3.S PMID:23217707
- tet3.S (tet methylcytosine dioxygenase 3 S homeolog): acts upstream of or within, IGI with UniProtKB:K9JHZ4 PMID:23217707

Genes annotated directly: acts upstream of or within, IEA (4):
- mab21l1.L (mab-21-like 1 L homeolog)
- pwwp2b.L (PWWP domain containing 2B L homeolog)
- pwwp2b.S (PWWP domain containing 2B S homeolog)
- mab21l1.S (mab-21-like 1 S homeolog)

Further genes annotated to more specific terms (38):
agtpbp1.L, atoh7.L, atoh7.S, c-answer.L, celsr2.L, crx.L, crx.S, ctnnb1.L, ctnnb1.S, dclk1.S, dcx.L, dcx.S, dll1.L, dll1.S, edil3.L, foxe3.L, foxn4.S, fzd4.S, fzd5.S, hes2.L, hes4.L, hes4.S, ift122.L, lhx1.L, nde1.S,
neurod4.L, pax6.L, pax6.S, phactr4.L, phactr4.S, prox1.L, smarca5.S, stat3.L, tdrd7.L, unc45b.S, vsx1.L, wls.L, wnt6.S
